Organism: Mus musculus
Source: miEAA, miRPathDB GO Molecular function mature

microRNAs (2):
- mmu-miR-16-5p
- mmu-miR-3093-5p

microRNA set: GDP binding
